Organism: Homo sapiens
Source: Human Phenotype Ontology gene annotations

Genes with this phenotype in their diseases (1):
- SAMD9L (sterile alpha motif domain containing 9 like): ataxia-pancytopenia syndrome (OMIM:159550); Ataxia-pancytopenia syndrome (ORPHA:2585, frequent)

Further genes annotated to more specific terms (6):
- MVK (mevalonate kinase)
- RMRP (RNA component of mitochondrial RNA processing endoribonuclease)
- ZNF699 (zinc finger protein 699)
- LPIN2 (lipin 2)
- KIF23 (kinesin family member 23)
- RPS19 (ribosomal protein S19)

Phenotype: Hypoplastic anemia
Anemia with varying degrees of erythrocytic hypoplasia without leukopenia or thrombocytopenia.
Identifier: HP:0001908
Synonyms: Hypoplastic anaemia
Parent terms: is a Anemia of inadequate production
Child terms with annotated genes: Congenital hypoplastic anemia (5); Normocytic hypoplastic anemia (1)
